Organism: Schizosaccharomyces pombe
Source: PomBase single-locus phenotype annotations

Genes whose perturbation gives this phenotype (1):
- pkl1 (kinesin-14 family minus-end directed microtubule motor Pkl1): pkl1delta (deletion, microscopy) PMID:26031557

Phenotype: cut with mitotic spindle microtubules protruding beyond spindle pole body
An inviable phenotype observed in the vegetative growth phase of the life cycle after normal chromosome separation in which pushing forces exerted by microtubules protruding from the spindle pole bodies displace one of the daughter nuclei to the site of cytokinesis. The septum then physically divides that nucleus into two parts, giving rise to inviable daughter cell.
Identifier: FYPO:0007968
Parent terms: is a cut following normal mitotic chromosome condensation
